# TDP1

Organism: Homo sapiens
Source: miEAA, NPInter mature

microRNAs (17):
hsa-miR-497-3p, hsa-miR-16-1-3p, hsa-miR-503-3p, hsa-miR-195-3p, hsa-miR-548e-3p, hsa-miR-15b-5p, hsa-miR-424-5p, hsa-miR-193b-3p, hsa-miR-548a-3p, hsa-miR-490-3p, hsa-miR-376b-3p, hsa-miR-425-5p, hsa-miR-376a-3p, hsa-miR-30b-3p, hsa-miR-548f-3p, hsa-miR-513a-3p, hsa-miR-219a-2-3p
